Transcription factor: let-607 (CREB-H transcription factor homolog let-607)
Species: Caenorhabditis elegans
Database: TransmiR v3, ChIP-seq

Level 1: binding at a predicted promoter (14):
- cel-mir-77
- cel-mir-74
- cel-mir-356a
- cel-mir-51
- cel-mir-4806
- cel-mir-2221
- cel-mir-4814
- cel-mir-53
- cel-mir-73
- cel-mir-230
- cel-mir-249
- cel-mir-354
- cel-mir-8186-1
- cel-mir-239a

Level 2: binding at a promoter supported by high-throughput data (4):
- cel-mir-54
- cel-mir-55
- cel-mir-56
- cel-mir-8186-2
